Organism: Rattus norvegicus
Source: Gene Ontology annotations
Aspect: biological process
Evidence codes: IBA biological aspect of ancestor; IEA electronic annotation; IMP mutant phenotype; ISO sequence orthology; TAS traceable author statement

Genes annotated directly (8):
- Ctnna1 (catenin alpha 1): involved in, IMP PMID:12577316
- Gja1: involved in, TAS PMID:15709751
- Gja5: involved in, IEA; ISO
- Gjb2: acts upstream of or within, ISO | involved in, IBA; ISO
- Gjb6: involved in, ISO
- Gjc1: involved in, ISO
- Gjd3: involved in, IEA; ISO
- Pkp2 (plakophilin 2): involved in, IMP PMID:17673670

GO term: gap junction assembly
Assembly of gap junctions, which are found in most animal tissues, and serve as direct connections between the cytoplasms of adjacent cells. They provide open channels through the plasma membrane, allowing ions and small molecules (less than approximately a thousand daltons) to diffuse freely between neighboring cells, but preventing the passage of proteins and nucleic acids.
Identifier: GO:0016264
Parent terms: is a cell-cell junction assembly
